# outward rectifier potassium channel activity

Organism: Homo sapiens
Source: Harmonizome dataset GO Molecular Function Annotations 2025
Set type: molecular function
Association: gene-molecular function associations from curated gene annotations
Measurement: association by literature curation

Catalysis of the transmembrane transfer of a potassium ion by an outwardly-rectifying voltage-gated channel. An outwardly rectifying current-voltage relation is one where at any given driving force the outward flow of K+ ions exceeds the inward flow for the opposite driving force. (Gene Ontology, GO_0015271)

Genes (22):
- KCNA5 (potassium voltage-gated channel subfamily A member 5)
- KCNK13 (potassium two pore domain channel subfamily K member 13)
- KCND3 (potassium voltage-gated channel subfamily D member 3)
- KCNK4 (potassium two pore domain channel subfamily K member 4)
- KCNK2 (potassium two pore domain channel subfamily K member 2)
- KCNK17 (potassium two pore domain channel subfamily K member 17)
- KCNK9 (potassium two pore domain channel subfamily K member 9)
- KCNQ1 (potassium voltage-gated channel subfamily Q member 1)
- KCNK12 (potassium two pore domain channel subfamily K member 12)
- KCNT2 (potassium sodium-activated channel subfamily T member 2)
- KCND1 (potassium voltage-gated channel subfamily D member 1)
- KCNK10 (potassium two pore domain channel subfamily K member 10)
- KCNK6 (potassium two pore domain channel subfamily K member 6)
- PRKD2 (protein kinase D2)
- KCNIP2 (potassium voltage-gated channel interacting protein 2)
- KCNK5 (potassium two pore domain channel subfamily K member 5)
- KCNK18 (potassium two pore domain channel subfamily K member 18)
- KCNK3 (potassium two pore domain channel subfamily K member 3)
- KCNT1 (potassium sodium-activated channel subfamily T member 1)
- KCNK7 (potassium two pore domain channel subfamily K member 7)
- KCNK16 (potassium two pore domain channel subfamily K member 16)
- KCND2 (potassium voltage-gated channel subfamily D member 2)

Link: http://amigo.geneontology.org/amigo/term/GO:0015271
